Organism: Homo sapiens
Source: Enrichr library Rummagene signatures
Set type: gene sets mined from supplementary tables of open-access papers
Resource: https://rummagene.com/

Labelled up (1939):
PKP2, XRN1, FUNDC2, FAM24B, FZD5, ATG2B, CES4A, TMEM231, RALGPS1, ZNF704, MATCAP2, RINL, SYCP2, CCDC183, PTPN4, YPEL2, ZC3H12B, TIMP3, BARX2, IFITM3, UBE2J1, PPFIA2, FBXO27, DEFB1, YPEL3,
SLC34A2, BACE1, POGLUT2, SLC2A3, CYP2U1, CYFIP2, IQCC, CABYR, LMNTD2, SLAIN1, NRN1, HS3ST1, CLEC16A, STK39, GBP3, CASP5, ZFAND1, TBC1D15, SLC12A3, CTAGE9, ACVRL1, PBXIP1, TMEM213, MIPOL1, DCAF7,
GDPD1, SMPD3, MAST4, TCIM, RSPH14, LMO7, EVL, PRR15, PPARD, RASL11B, SPATA6L, TNFRSF10C, USP44, AQP4, ATP6V1A, SH3PXD2A, RAD52, CNTN1, CREB3L4, NFATC4, GPR173, GMPR, ZBTB42, ISYNA1, ARTN,
TMEM41B, LYST, CLDN11, DUSP22, TMEM121, CFAP57, RNF114, MLLT11, LONRF2, CWF19L2, TMEM65, SLC2A4, SUN1, TBC1D8, MDFI, PDGFA, STON1, ATP1B1, FA2H, CDS1, ZNF90, AMN1, LRRN2, DENND2A, SPTBN2,
ZSCAN30, LPAR6, P2RY6, MFAP5, RND2, PLSCR1, JDP2, FRMD4B, S100A14, SENP7, RASA4, EPHB4, SLC22A17, SCTR, ZNF735, SLIT3, ANO6, PRSS22, ASPH, CAPN7, KDM6B, PITX3, LIMA1, RASGEF1A, CACNA1F,
GPR162, BACH2, HADH, IL1R2, ALDOC, DNMT3A, SLC43A3, WDR27, ZBTB44, KCTD1, FAM167A, FAM227A, ADGRV1, EPCAM, GLRB, CLCN3, YBX2, FANCE, JMY, LTB, SIX4, INPP5A, MAPRE3, STARD10, CNTNAP1,
RNASEL, RNF182, ZNF606, FAM90A27P, GABARAPL3, KSR1, DNMBP, H1-0, N4BP2L1, TEX2, ANO5, DCHS1, PAPOLG, ARHGAP24, TSGA10, PLEKHG6, PPM1H, SLC19A3, GUSB, FAM90A22, HS6ST1, BCKDHA, DNER, SYNGR3, NCCRP1,
AKR1C3, FMNL3, BDNF, ZCWPW2, GRID2IP, SLFN13, HIP1, PTPN3, CFAP44, PRKCI, LMO1, KRTCAP3, SOBP, HOXB4, VMP1, ST3GAL4, SYNGR1, FUBP1, C1QL3, CBLB, ADGRF1, ARG2, VDR, MC1R, IRS2,
NETO2, OR2A4, SOX15, PRPS2, GPR87, SLC22A23, SUCO, MED9, HOXB7, INPP4A, EMX1, BCL6, LPCAT1, FUT2, REEP2, FARP2, PIR, DDAH2, DYRK2, SETD5, DGKA, CACNA2D3, FAM90A14, GNAI1, SIM2,
TMEM38B, TMEM209, BLNK, LYPD6, SHC1, ADAMTS7, MKLN1, PRRG2, PEX11A, WTIP, OFD1, PTK2, PCYOX1L, AFMID, TMEM47, ITPKB, LNX2, GPBAR1, KCNK6, CD46, PRKAB1, PLEKHO1, FLRT3, PTH1R, SLC25A4,
PLAG1, GGT7, CEP44, CECR2, ZNF846, AARS1, MAGEH1, TRIM17, CTC1, PRPH2, GTPBP1, SH3BGR, MAP3K14, KITLG, RAB27A, CEACAM6, HSPA1A, OLFM2, GMCL2, SATB1, PGF, SELENON, ERBB4, TMEM67, ABI2,
CEACAM7, CYBRD1, CFAP221, GDPD5, TUFT1, CSMD2, MINDY2, FOLR1, JMJD1C, VAT1L, ZMYM2, ASAP3, CEP95, RHPN2, MUC1, NRP2, TIA1, SLC35A3, CFAP91, ATP1B2, CDKN2AIP, XPR1, CELSR2, CDKN1B, LETMD1,
TLL1, STRIP2, CHD2, CAPS2, CDK20, CSGALNACT1, GCNT2, MID1IP1, LAPTM4B, FAM184A, SPESP1, PLXND1, IGF2BP1, JUNB, RNF157, ARHGEF16, DOK5, ZNF286B, PLCD1, LRP11, SMIM24, RASGRP2, PPP1R14A, ZNF483, OBSCN,
MAP1LC3A, PSIP1, ZNF354C, ZMAT3, SLF1, MEF2C, UFM1, TNFRSF10A, PRSS35, ADCY4, RNF212, TSPAN31, PPP1R12B, RALGAPA1, TAMALIN, TRIM13, SPAG1, SLC43A1, MTIF3, FHAD1, DENND5B, XK, RGL3, TNXB, GPBP1,
BTAF1, BCL2L11, FAM90A19, SERHL, NPTN, CNTD1, SLC6A9, SYNGAP1, IKZF2, ZBTB10, PELI3, PTAFR, HLTF, FAM131B, BLTP3A, FAN1, ZNF136, CDC50B, SPP1, PDE4C, HDAC5, PPL, CYP24A1, MFAP2, FHL3,
DNAH7, SLC13A3, KCNJ10, NYNRIN, AHRR, CA11, USP30, KLHDC8B, NES, SMIM19, ZFP2, CIB2, INPP1, KCTD6, TMEM42, SLC16A14, KBTBD3, ZNF722, BRD10, LPCAT4, FCHO1, HS3ST3A1, SLC2A12, FAM8A1, GMCL1,
WDR19, CFAP36, PIDD1, IFI44L, KRT7, RCN3, SLC1A5, HERC3, SLC9A1, DDX3Y, COL1A2, USP28, ZNF286A, PCDHGA12, TMEM25, ABHD4, ARMCX4, PALM, MERTK, CREBZF, BMP6, TFAP2B, SLC24A5, ARHGAP32, MR1,
PITPNM1, ZNF324B, TMEM161B, MAP3K5, RIPK3, NDRG4, RAB15, CCNG2, RAB3IP, TMBIM1, ANK3, RHPN2P1, IL7, ADAMTSL4, CD274, PGRMC2, PPP1R3B, CKMT2, SOX13, GLS2, IL11, NUCB2, TGFBR3L, PCDH20, ASXL1,
SCN7A, RFX3, HK1, CHMP4C, SLC19A2, EPPK1, LYN, DBT, SNX10, IFITM1, SCN5A, TM6SF1, LZTS1, SGPP2, STYK1, PHGDH, PTGER3, CCDC74A, SLC50A1, ATOSA, MST1R, LLGL2, TNNI3, P3H4, PLEKHA7,
FAM90A24, CTAGE15, NFE2, TFCP2L1, PDE3B, CCDC8, CXCL5, LSM11, MICB, CCP110, TLR5, ADPRM, INTS8, CAMLG, PTAR1, CDK17, MINAR1, YBX3, SCPEP1, HRG, C2CD4A, BMF, HLA-DMB, PLPP5, ZNF732,
ITPR3, EDN1, FMN1, BUB1B-PAK6, FAM90A5, OPN3, PLEKHA1, ARAP2, CDH3, IGSF8, HES7, HSPBAP1, ZNF728, ZNF585B, MX2, TMEM8B, PTGR1, DAZAP2, AFDN, PIKFYVE, OPHN1, ITPR1, CCHCR1, SHISA4, HHEX,
ARMC9, USP49, FUT2BP, ACTR3B, TAP1, ITPRID2, NFATC2, VWA1, CMTM7, FAM90A17, WBP2, SALL2, CCDC160, NOS1AP, VOPP1, ELF2, TNNT1, NOVA1, SLC37A2, IRS1, NRK, SNX22, GYPC, STK32A, FNDC4,
NPC1L1, SEMA6C, LMBRD1, ZNF711, PEX6, PIK3C2A, BTG1, IFIT1, SPECC1, NAP1L3, MYO18A, CEP290, RNF43, GGT6, RUNDC3A, EXTL3, ACVR1B, FER1L5, SVBP, FAM90A20, CLK1, NOTCH3, SLC7A11, PKIB, AGBL3,
PSD, TLE2, COX7A1, PCP2, PRSS16, SLITRK2, SCIN, ZNF182, FSD1, SP4, NPHP1, TEKT2, LRP2BP, ITM2A, FCGRT, NTF3, MORN4, USP37, CCDC74B, CDC50A, ECE1, POF1B, SCYL3, DAPP1, ANKRD46,
CDK2, SHPRH, NKTR, HSPA1B, NF1, HSPA2, ASGR1, PRKCQ, C5, IRX2, ZNF679, ELOVL3, PALM2AKAP2, SLC6A15, CYP2S1, LRP6, ESRP1, FAM24A, FURIN, LIG3, GRHL3, TMEM53, SLC46A1, ILDR1, SV2A,
NGEF, MOB1B, LEMD1, TSPAN2, KLF3, CCDC191, TIFA, MLF1, ITGA1, MANSC1, MAGEE1, HELB, HOXB2, DPY19L1, ABCA3, ZFP90, CEACAM5, HAUS4, TRIM68, COL5A2, DUSP16, ZNG1C, EFHC2, LARGE1, VCAN,
PAXBP1, NNMT, MANEA, EML6, SMO, UNC79, FAM241A, FZD10, CLDN10, CEACAM21, BRWD1, RCAN2, MAP4K3, FOXA2, B4GALNT4, SPICE1, CTAGE4, KAZALD1, PHF10, EDA, PCDHAC2, CCNI, CLCNKB, SNN, TACC1,
PPTC7, EBF4, CEACAM1, CEP162, AGBL2, PPP1R1B, ARMH1, PDE7B, LURAP1, P3H2, FGD4, CAMK2N1, MAP3K15, ZNF561, GSTM2, RRAGD, IFIT3, CLINT1, TMEM168, DEPTOR, GAB1, MOB3B, ACER2, CEP70, TSPYL5,
ZNF880, P4HTM, ASPHD2, ACHE, SLFN12L, CACNA1H, ZNF347, NFXL1, MSI2, FCGBP, CUBN, PPM1D, MDM4, SYT15, ZNF853, FAM90A18, PLA2G15, LAD1, CLDND1, ATP11A, CTAGE1, ADAMTS15, MARVELD3, BFSP1, MAK,
ZNF493, VEGFA, SYK, BTBD7, FBXW7, ZNF160, MDK, PCIF1, TAL1, E2F5, BHLHE40, RAP2B, RASSF5, TSPAN7, CLN5, CDNF, TMEM38A, LYNX1-SLURP2, MECOM, HDAC7, NTAQ1, IL18BP, MARVELD2, PLCD4, HLA-DMA,
ALDH1A2, MISP, CYB5R2, PSG8, FZD4, L3MBTL1, INSR, AHR, KIF17, PAIP2B, PNISR, GALNT3, GUCY1B1, KCNJ11, SSC4D, NFIC, TIAM1, ANKRD13A, SNX30, ARFGEF2, SLC29A4, KIAA1958, KNTC1, FAM135A, CEP57,
SIDT2, GIPR, MBOAT2, SPAG8, ITGB6, PSG4, DIRAS2, ZFYVE19, YBEY, PGAP3, SNED1, LGMN, MGAT4A, COL4A3, MEST, ZNF490, GRHL2, CLIP3, WNT10A, DOC2B, TAOK3, SYT14, MFHAS1, ZNF354B, STUM,
NAALADL1, MTMR3, SERPINA3, RSBN1, STRC, GEMIN2, PROM2, PLXNB1, ZNF124, TNFRSF10D, FAM90A1, EIF1B, OGT, VWA7, FUCA1, CCDC148, MEF2A, TDRKH, MYL3, RBP7, MBOAT7, SRSF12, ZBTB26, ZNF718, MAP2,
DHPS, ZNF557, ZNF236, FKBP1B, GKAP1, PSG7, CNPY4, IL27RA, ZBTB5, COL8A2, TRABD2B, BCR, SERPINB9, SLC14A2, HOXB13, KIAA1614, PIGS, KNOP1, AK7, TRIM47, COL28A1, SP6, ATP6V0A4, CTDSP2, MLLT6,
PLA2G12A, RALGAPA2, PTPRG, NCOA7, EXOSC5, FHIP1A, NET1, FAM90A16, PDE4D, FAM90A7, ZNF506, ZNF670, NEB, SLC17A9, HS6ST2, ZNF652, STON1-GTF2A1L, CTAGE6, TSPOAP1, PDXK, CENPV, ASRGL1, PSG3, ZBTB34, IL36R,
POU6F1, HSD17B14, SHROOM4, PPM1J, ERBIN, CHRNB1, GRB7, PEG3, MICA, PIGL, DIP2A, STRCP1, SYCP2L, CHN2, RBM11, FANCL, RIC3, STAT3, TIMM9, VPS13C, TBC1D1, FAM90A26, GPRC5B, NUDT11, SLC38A5,
SERPING1, CYP39A1, B3GNT3, RBM41, RARRES2, MAST1, TTC14, RASA4B, SERHL2, SLC52A3, SLC22A3, SLC7A8, PDE5A, SLC5A10, STPG1, TMEM125, PKHD1, FAM234A, SYNJ2BP, ZNF292, HAPLN3, CPM, ZNF708, BBS12, NSUN7,
RALA, RNF213, CCDC181, IQCB1, SLC8B1, SIM1, NEXMIF, CYP2C18, GBP2, TRIB2, SLC38A11, COX6B2, CILP2, TMEM140, PALD1, SMIM22, ZNF324, ABI3, KBTBD12, DNAJC27, GLB1, CCL2, FAM90A13, NUP62CL, GPR35,
COL4A4, MAMSTR, TMEM37, DNHD1, CGN, MROH6, TAF1D, NUAK1, DCN, MPP2, FOLR2, ENDOD1, TMEM106C, SPACA9, TSPAN8, ACACB, AMY1A, ADD2, CLHC1, HECA, SYBU, SLC45A4, MPP7, ARL5B, IFT140,
TUBGCP4, ZNF852, CPT1C, CNN1, RRM2B, CFAP69, FBXO2, OCLN, SEC14L1, CHCHD7, TMF1, SOX17, SPINT1, KIAA0232, POLD3, EMB, CDC42SE1, MOXD1, NTN4, DNM3, COL25A1, HDGFL3, UGT8, TMEM97, SLC16A5,
MAN1A1, MKRN1, GCA, SLC44A3, LEPR, PAQR5, THNSL2, OSMR, REC8, IL4R, ARHGEF6, NARS2, CCNB1IP1, RSPO3, RICTOR, RNF103, BCAM, CADM1, LCORL, GCFC2, MGAT5, CD47, CALCA, LCA5, MBNL2,
TMEM91, MSS51, DLG3, MMP11, CSDC2, TUBA4A, CEP85, PPIC, GK5, GCHFR, SHC2, RLF, PXK, GPRC5A, ZDHHC17, CDH1, LURAP1L, SERINC4, ARHGAP40, EHF, FAM90A2P, HOXD10, GFPT1, SLC25A27, G2E3,
CPEB4, LMO4, EPSTI1, GRAMD1C, TTC32, IGSF3, TMEM59L, ALG10B, DAB2IP, CYP1B1, RASA2, AKR1C1, CDH16, ZMYM3, SH3BP4, MTARC2, TRMT13, THBS3, PRDM16, NLGN4Y, TESK2, UNC5CL, NFKBIE, TBXAS1, ADAM11,
DENND2B, ACVR2B, PER2, STOX1, LRP1B, ALCAM, SLC2A14, GOLM1, ST8SIA5, CBX1, KRABD5, CNST, FAM90A12, LRRC1, SPRED3, LPL, SPATA13, PANX2, NPNT, AKR1C4, ITGB2, CREB3L1, NPEPPS, ABCB4, S100A4,
LRRC17, KIF3C, PAQR7, ZNF562, IFIH1, KIF5C, CISH, ZBTB41, YPEL1, SLC17A7, ARHGAP18, MBTD1, IRF7, GPRASP1, FAM107A, MLLT3, TXNRD1, SERPINA5, SHF, HECTD2, TPST2, FIBCD1, CA14, MALT1, ZNG1E,
F2R, PTBP3, SLC35G2, LONRF1, CAPN13, STAG3, TRPV1, PIM1, RTL5, SECISBP2L, CPNE8, MBOAT1, NACAD, CD24, ARSK, ARHGAP6, MOSMO, TRMT9B, LAMB3, ETAA1, FOXE1, PCDHA10, TOX3, SLC2A1, EFCAB7,
RPS27, FAHD2B, MYO10, TBL1XR1, TMC4, GCLC, SBK1, PODNL1, BAIAP2L1, RIPPLY3, TRAPPC6A, FAHD2A, PM20D2, MIA2, OR2A7, JAK3, IFRD1, FZD3, ARNT2, SALL3, RAB17, SCART1, ERBB3, SH2D2A, HNRNPU,
MYH14, ZRANB1, SYNE4, TOR1AIP1, RAP1GAP, PEX1, CLIP4, FAM90A8, A1BG, FSTL1, GPR137C, BTG2, ATAD2B, ICAM5, WWC2, AOC3, APOL1, SFMBT2, UBQLN2, TMEM108, ZSCAN18, CHSY3, LRRC28, PRKCG, AMY1C,
ZNF467, NLGN2, SYTL4, FOXA1, NBEAL2, CATSPER2, RIBC1, CERKL, THRB, TKT, CREBRF, ZNF117, LMBR1L, AMY2A, PELI2, ARRB1, ACTA2, RASSF9, CDC42BPG, GDNF, ZNF471, FOXO4, LHX1, RNF44, EML5,
GSTM3, TOX, CEP295, MARK1, SIKE1, SLFN11, UCHL1, ZFP3, SAT1, ERBB2, KLF12, NCMAP, DIAPH1, QKI, SCNN1A, CCNC, SBF2, LINGO2, TGFB1, MAPKBP1, CEP68, CPXM1, GABARAPL1, TFAP2A, CMYA5,
COL7A1, ANKLE1, TSPAN6, LGALS3, EPHA1, PCDHGA10, TJP3, ST14, NINL, ZNF665, EYA1, TRERF1, ZNF266, GLIS3, CFAP43, CNOT6L, MEGF9, CNKSR1, ALG10, IL17RD, GNRH1, KIZ, DNASE2, CSRP2, HOXB6,
GATA3, PDLIM4, ARHGAP44, PSG9, SLCO2A1, SYT11, CA10, PHF8, ZNF585A, TMEM68, AKR1C2, VGLL3, ETV4, SFRP1, RPS6KA5, STEAP2, ZFP62, TRPV2, ING4, PYGO1, PAWR, DOCK6, SACK1G, NXPE3, SMTNL2,
RBMS2, MX1, SHROOM3, TMEM86A, IVNS1ABP, SPEG, DNAJB4, TMEM94, ECHDC2, TBC1D32, CPVL, PRX, SCN3A, CLDN4, BTG3, SMS, SLC29A2, TMEM167B, GASK1A, ATG9B, SLC16A7, PRRT2, DCP2, ABHD17C, TCP11,
HYCC2, IL17RE, PRKCZ, ADAM17, BGN, AMER1, SLC7A14, EAF2, DIPK1B, FAM184B, RSPH9, TNFSF9, CAB39, PDCD1LG2, OVOL2, MEIOB, TSPAN33, AGFG2, RBPMS2, ERMP1, SMCHD1, TRAFD1, SLC20A2, BEND3, GPX7,
ZDHHC1, PARP14, MAP1A, FLVCR1, TAGLN, SGIP1, EML2, TPST1, TCP11L2, TRIL, DNAH14, NFATC3, NIPAL1, ELOVL4, EPHX4, IL23A, ST8SIA4, MED14, NECAB3, MED12L, FGF11, PIGX, B3GNT7, GLCCI1, RASGRP3,
PITPNM3, KCNK1, CCDC39, TEAD3, LRRC23, ISOC1, WHRN, NEMP2, HSPB7, SLC40A1, DGKD, STMN3, RTKN2, CACFD1, SMAD7, CASP4, CFAP300, NALF1, STK17B, SLC7A6, GLT8D2, FAM110C, SCN2A, RAPGEF6, SPON1,
ST3GAL6, COL4A2, ALPK1, KLHDC1, MRPS6, GCKR, KLF5, FOXO3, CFAP251, CREG2, EEPD1, CLDN19, PTK7, PLEKHF1, KCNN3, HOXD3, BPGM, PMEL, DYNC2H1, FGF9, MTMR11, ZNF667, NECTIN4, LRCH2, TMEM61,
PSTPIP2, TNFSF4, ASPNAT, ZNF329, CDC42EP3, CUTC, NSD3, RPS6KA6, DNAH6, NSUN6, GRAMD1B, VAV3, STARD5, M1AP, TMEM245, KCNS1, SLFN12, B3GALT4, ABCB7, PITPNM2, AASS, SORT1, CPEB3, ZFP14, NUMBL,
SKAP1, KIF13B, NLRC3, JMJD7, CTBS, TTBK2, BTBD3, CLCNKA, SPATA7, ARHGEF26, CSAD, GPR68, JAM3, ETNK1, IRX5, TSPAN15, EDAR, DDAH1, PRICKLE3, DNAJC25, LNX1, ABCA5, DSTN, PER1, MORN3,
GSN, BBS10, PLD1, ITPRIPL1, METTL25B, SRRM1, GAS6, PLTP, PAK6, CCDC14, DENND4C, WNT7A, PTGS1, SCG5, TXNDC16, PCDH1, PBX4, MUC20, ATP1A1, TMEM50B, LYNX1, UMAD1, PHKA1, PRAF2, SLC5A3,
AHI1, TUBD1, ZC3H6, COMMD2, FBLN7, MMP12, ZFAND5, PRSS23, SORCS3, TIGD4, CLDN14, TBC1D30, B4GALNT3, BAIAP3, SYNRG, SPIRE2, NAV1, TXNIP, FILIP1, ZNF454, SAV1, ARID2, SERINC5, HOXB5, HID1,
CTAGE8, DSCAML1, ICA1L, RNF145, CIRSR, FRAT2, TSPAN5, GALM, ZNF558, SIMC1, EFCAB6, GAD1, BDH2, BCDIN3D, VTCN1, BTBD8, TTLL4, PREPL, CYP2E1, ARFGEF1, FAM90A9, FAM90A15, LRRC73, NOS1, PCSK5,
INPP5D, STX11, TPPP, ANKRD49, DNAJB2, TBC1D14, LGI4, IFIT1B, TTC21A, EFEMP1, APOL2, KCNQ4, PGAP1, SAMD11, LRFN4, ANKRD34B, CLMN, CASZ1, RBL2, CNGA1, BCL3, RGS10, UBXN10, CHST9, GDF15,
SORL1, NGF, HPSE, ARAP3, ZDHHC13, CACNB4, GRIK5, MAGI1, SLC16A2, EMP1, EPB41L4B, PIANP, VAMP4, CLDN16, NLGN4X, SLC44A2, NUP42, EFNA5, MAGI3, MEIOC, ANKDD1A, MAL, ELMO3, CD9, SNX16,
SASH1, TCF24, PRRG4, HSF2, IRF3, GABARAPL2, NPY1R, ZNF420, TRAPPC9, EPN2, MNS1, CHRNA5, ZNG1B, ESAM, HUNK, ZNF532, KCNH1, SPOCK2, ENGASE, DEPDC1B, TRPM7, PDE10A, FAM90A10, RERE, DOCK9,
AEBP1, PCDHA11, GOLT1A, BCL7A, LRG1, CDKL2, SMAD6, TBC1D9, TSC22D3, DNALI1, CEACAM19, RAB12, SCAI, LIPC, CDC14A, KIAA0040, TUBB2B, PRRG1, ARHGEF18, AKNA, EFNA1, ZFAND4, GBP1, DDR1, ESYT3,
ZNF638, PLA2R1, RFLNB, KDM7A, SLC37A3, FEM1C, ZNF235, TUBG2, UBN2, TNFRSF10B, FAM221A, POLB, ALPK3, DST, PDZD2, HACE1, BMPR1B, SLITRK4, NECAB1, HEXD, ARHGAP4, SINHCAF, SPRING1, GSTM4, SLC36A4,
DCUN1D2, GJB3, PDZD7, NUDT10, CST6, ANKRD9, KCNK15, PROX1, SLC9A3, PAQR8, POLH, TMEM178A, EFCAB3, IDH3A, NLRP3, PHTF1, ZNF716, FAM110A, BSPRY, PRRC2B, MYLIP, BMP4, IL1RAP, TNNC1, SLC18B1,
PRXL2A, DGKE, DRAM2, HACD3, SSBP3, TLCD2, PPP2R5A, SPATA6, RBM44, KDF1, TMEM60, P3H3, ACYP1, HOXB8, WFDC2, TP53I11, KCNJ3, CA3, HIVEP1, ARID4A, KCNQ1, MREG, CYP27B1, TMEM52B, MTX3,
IER5, OBSL1, MPZL3, ANKRA2, ZFHX3, FZD8, MRNIP, ZNG1F, FNBP4, PSME1, LOXL3, KCNJ2, ELF3, F5, PCMTD1, CTSF, CNTRL, CXCL6, SEMA4A, B3GNT8, PHF3, PRG2, RMND5A, TMEM45B, ERO1B,
SYT15B, KLHL3, NAGA, CSPG4, CBLC, SMOC2, RSAD2, FAM90A23, CLCN5, IFI44, CORO6, ZKSCAN7, LARGE2, ZNF486, GATA2, UCP2, SACK1B, PRR5L, OTUD1, ETNK2, TNXA, LMOD1, ITGB3BP, HOXB3, GPNMB,
RNPC3, SEPTIN6, SRGAP3, TMEM123, GRK3, IFITM10, PCSK6, AHCYL1, SFN, ADAMTS16, RPL36A, LRRC49, PSG1, IFI30, FAM171B, PHC1, COL11A1, FAM3C, RASD1, SETBP1, ZNG1A, PHETA2, KMT5C, GRK2, HOXB9,
DCAF12, ZNF726, KHDC4, CACNG8, FOXN2, SYTL1, DHRS7, NFAT5, TTC23, PBX1, TUT4, TMOD1, COL9A2, UNC13D, PSG6, ARHGEF10L, SKIL, N4BP2L2, REL, MTMR10, THAP2, MED7, CSNK2A2, PLD3, PHLDB2,
SAT2, OVOL1, IGF2BP3, CMTM8, HOXD11, BIRC7, ZNF600, SIPA1, AKAP7, RADX, DENND1B, USP53, SEMA3F, PIBF1, FES, RESF1, NEDD9, KMT2E, FRZB, ELOVL5, MIB1, KIF5A, BRWD3, OSBP2, AMY1B,
HIP1R, DENND11, BST2, FAM234B, GINM1, SGK1, NAIP, PAQR6, TESMIN, CAND2, MKRN4P, LPCAT2, LRRN1, STN1, FABP3, ITGA2, UBL3, SLC27A1, ADAM19, RHOBTB3, CMTM4, FRMD4A, TMEM63A, RAVER2, COQ8A,
AMY2B, EGF, KIF21B, NR2F2, RHOV, FGF13, COL4A5, GRAMD2A, PPP1R3D, HIPK1, MAPK8IP3, MPPE1, SLC29A1, HPGD, P4HA1, CDADC1, MARCHF6, FGFR2, CCDC30, IRF2BPL, ARHGEF38, ZNF595, BDKRB1, LMTK3, IL13RA1,
ADAMTS17, AKAP5, REM2, MYO5C, DNAJC25-GNG10, ZDHHC2, POPDC1, RAB11FIP4, ZNF608, IFT57, ZCCHC3, ABHD3, C1QTNF6, KIF27, FOLR3, INTU, BDKRB2, ZDHHC18, SEMA4B, OSCAR, NAP1L1, COL4A6, NRSN2, TET2, PPM1K,
RAB11FIP1, MTURN, ITM2C, IFITM2, ELP2, GPR63, MAL2, TCTN2, INPP5F, HDAC4, CASP7, EFNB3, GARRE1, RRP12

Gene set: PMC7745030-41598 2020 78366 MOESM3 ESM.xlsx-S2-DE genes-Up-regulated
Study: PMC7745030
